PRDM12 (PR/SET domain 12)
Homo sapiens, TransmiR v3, ChIP-seq

Level 1: binding at a predicted promoter (3):
hsa-mir-12136, hsa-mir-4727, hsa-mir-6851
